Trisomy
Homo sapiens, Rat Genome Database disease ontology annotations

The possession of a third chromosome of any one type in an otherwise diploid cell.

Identifier: DOID:9003960
Synonyms: Chromosomal Triplication; chromosomal triplications; Partial Trisomies; Partial Trisomy; trisomies
Parent terms: is a chromosomal duplication syndrome; is a Aneuploidy
Child terms with annotated genes: Potocki-Lupski syndrome (2); Down syndrome (56); Chromosome 8, Trisomy (2)
Evidence codes: EXP inferred from experiment

Genes annotated directly (1):
- CDKN2A (cyclin dependent kinase inhibitor 2A): EXP from CTD PMID:21526190

Further genes annotated to more specific terms (60):
ACTR1A, ALMS1, ARPC4, BNIP1, BRIP1, CALCA, COL11A2, CTCF, CTSS, CXCL8, DBN1, DCAF7, DYRK1A, ERCC2, ERCC3, EZH2, FABP3, FLCN, GART, GATA1, GDI2, GSTM2, HNMT, HSPD1, IGFBP3,
JAK1, KANSL1, KCNJ6, MIR125B2, MIR155, MIR802, MIR99A, MIRLET7C, MMP9, MTHFD1, MTHFR, MYL7, NAPB, NQO1, NRAS, NTF3, PCNT, PRDX2, PRDX6, RAD21, RAI1, RCAN1, RELN, RPLP0, S100B,
SLC19A1, SNAP25, SOD1, SRSF4, STAG2, TIMP1, TP53, TUBA1A, VIP, ZRSR2
